Lymphoma, Diffuse
Homo sapiens, Enrichr library DisGeNET

Set type: genes associated with a disease
Resource: https://www.disgenet.org

Genes (54):
CBS, CSF2, MT1L, EPHX1, CHEK2, CASP10, ANO1, BCL6, HLA-DRB1, MT1IP, PDAP1, ASAP1, MT1H, BHMT, ERVK-20, MTNR1A, CDR3, BCL2, TUSC2, CSF3, ERVW-1, PRF1, MT1B, SHMT1, FPGS,
MT1X, MYC, MRPS30, MT1A, RAD54B, PAPOLA, BCL10, SPRY2, IGH, MT1M, ALG1, TYMS, MT1E, IFNA2, ASAP2, MT1JP, MT1G, SMARCA4, MTPAP, MTHFR, MT1F, DNMT3A, CYP2E1, TFRC, TP53,
FLNC, RAD54L, REG3A, ERVK-18
